# positive regulation of NF-kappaB transcription factor activity (GO:0051092)

Organism: Homo sapiens
Source: miEAA, GO Annotations indirect mature

microRNAs (1577):
hsa-let-7a-2-3p, hsa-let-7a-5p, hsa-let-7b-5p, hsa-let-7c-3p, hsa-let-7c-5p, hsa-let-7d-5p, hsa-let-7e-5p, hsa-let-7f-2-3p, hsa-let-7f-5p, hsa-let-7g-3p, hsa-let-7g-5p, hsa-let-7i-5p, hsa-miR-1-3p, hsa-miR-1-5p, hsa-miR-100-3p, hsa-miR-100-5p, hsa-miR-101-3p, hsa-miR-101-5p, hsa-miR-103a-3p, hsa-miR-105-5p, hsa-miR-106a-3p, hsa-miR-106a-5p, hsa-miR-106b-3p, hsa-miR-106b-5p, hsa-miR-107,
hsa-miR-10a-5p, hsa-miR-10b-5p, hsa-miR-1178-3p, hsa-miR-1179, hsa-miR-1181, hsa-miR-1182, hsa-miR-1184, hsa-miR-1185-1-3p, hsa-miR-1185-2-3p, hsa-miR-1185-5p, hsa-miR-1200, hsa-miR-1204, hsa-miR-1206, hsa-miR-1207-5p, hsa-miR-122-5p, hsa-miR-1224-3p, hsa-miR-1224-5p, hsa-miR-1225-3p, hsa-miR-1225-5p, hsa-miR-1226-3p, hsa-miR-1226-5p, hsa-miR-1227-3p, hsa-miR-1228-3p, hsa-miR-1228-5p, hsa-miR-1229-3p,
hsa-miR-1229-5p, hsa-miR-122b-3p, hsa-miR-122b-5p, hsa-miR-1231, hsa-miR-1233-3p, hsa-miR-1233-5p, hsa-miR-1234-3p, hsa-miR-1236-3p, hsa-miR-1236-5p, hsa-miR-1237-5p, hsa-miR-1238-3p, hsa-miR-1238-5p, hsa-miR-124-3p, hsa-miR-124-5p, hsa-miR-1245a, hsa-miR-1245b-3p, hsa-miR-1247-3p, hsa-miR-1248, hsa-miR-1249-3p, hsa-miR-1249-5p, hsa-miR-1250-3p, hsa-miR-1251-3p, hsa-miR-1251-5p, hsa-miR-1252-3p, hsa-miR-1252-5p,
hsa-miR-1253, hsa-miR-1256, hsa-miR-125a-3p, hsa-miR-125a-5p, hsa-miR-125b-5p, hsa-miR-126-5p, hsa-miR-1260b, hsa-miR-1261, hsa-miR-1262, hsa-miR-1267, hsa-miR-1270, hsa-miR-1271-5p, hsa-miR-1272, hsa-miR-1273c, hsa-miR-1273h-5p, hsa-miR-1275, hsa-miR-1276, hsa-miR-1277-5p, hsa-miR-128-3p, hsa-miR-1284, hsa-miR-1285-3p, hsa-miR-1286, hsa-miR-1288-5p, hsa-miR-129-5p, hsa-miR-1290,
hsa-miR-1291, hsa-miR-1292-5p, hsa-miR-1293, hsa-miR-1294, hsa-miR-1295b-3p, hsa-miR-1295b-5p, hsa-miR-1296-3p, hsa-miR-1296-5p, hsa-miR-1297, hsa-miR-1299, hsa-miR-1301-3p, hsa-miR-1303, hsa-miR-1304-3p, hsa-miR-1304-5p, hsa-miR-1305, hsa-miR-1306-5p, hsa-miR-1307-3p, hsa-miR-130a-3p, hsa-miR-130a-5p, hsa-miR-130b-3p, hsa-miR-130b-5p, hsa-miR-132-3p, hsa-miR-132-5p, hsa-miR-1321, hsa-miR-1322,
hsa-miR-1323, hsa-miR-134-5p, hsa-miR-1343-3p, hsa-miR-1343-5p, hsa-miR-135a-3p, hsa-miR-135a-5p, hsa-miR-135b-5p, hsa-miR-136-3p, hsa-miR-136-5p, hsa-miR-137-3p, hsa-miR-138-2-3p, hsa-miR-138-5p, hsa-miR-139-3p, hsa-miR-140-3p, hsa-miR-140-5p, hsa-miR-141-3p, hsa-miR-142-3p, hsa-miR-142-5p, hsa-miR-143-3p, hsa-miR-143-5p, hsa-miR-144-3p, hsa-miR-145-3p, hsa-miR-145-5p, hsa-miR-1468-3p, hsa-miR-146a-5p,
hsa-miR-146b-3p, hsa-miR-146b-5p, hsa-miR-1470, hsa-miR-147a, hsa-miR-147b-3p, hsa-miR-148a-3p, hsa-miR-148b-3p, hsa-miR-149-3p, hsa-miR-149-5p, hsa-miR-150-3p, hsa-miR-150-5p, hsa-miR-151a-3p, hsa-miR-152-3p, hsa-miR-152-5p, hsa-miR-153-3p, hsa-miR-153-5p, hsa-miR-1537-5p, hsa-miR-154-3p, hsa-miR-154-5p, hsa-miR-155-3p, hsa-miR-155-5p, hsa-miR-15a-3p, hsa-miR-15a-5p, hsa-miR-15b-5p, hsa-miR-16-1-3p,
hsa-miR-16-2-3p, hsa-miR-16-5p, hsa-miR-17-3p, hsa-miR-17-5p, hsa-miR-181a-5p, hsa-miR-181b-2-3p, hsa-miR-181b-3p, hsa-miR-181b-5p, hsa-miR-181c-5p, hsa-miR-181d-5p, hsa-miR-182-3p, hsa-miR-182-5p, hsa-miR-1827, hsa-miR-183-3p, hsa-miR-183-5p, hsa-miR-184, hsa-miR-185-3p, hsa-miR-185-5p, hsa-miR-186-3p, hsa-miR-186-5p, hsa-miR-187-3p, hsa-miR-188-3p, hsa-miR-18a-3p, hsa-miR-18a-5p, hsa-miR-18b-5p,
hsa-miR-190a-3p, hsa-miR-190a-5p, hsa-miR-190b-5p, hsa-miR-1910-3p, hsa-miR-1911-3p, hsa-miR-1912-3p, hsa-miR-1914-3p, hsa-miR-1914-5p, hsa-miR-1915-3p, hsa-miR-192-3p, hsa-miR-192-5p, hsa-miR-193a-5p, hsa-miR-193b-3p, hsa-miR-193b-5p, hsa-miR-194-3p, hsa-miR-194-5p, hsa-miR-195-3p, hsa-miR-195-5p, hsa-miR-196a-3p, hsa-miR-196a-5p, hsa-miR-196b-3p, hsa-miR-197-3p, hsa-miR-197-5p, hsa-miR-1972, hsa-miR-1976,
hsa-miR-199a-3p, hsa-miR-199a-5p, hsa-miR-199b-3p, hsa-miR-19a-3p, hsa-miR-19b-3p, hsa-miR-200a-3p, hsa-miR-200b-3p, hsa-miR-200c-3p, hsa-miR-200c-5p, hsa-miR-202-3p, hsa-miR-202-5p, hsa-miR-203a-3p, hsa-miR-203a-5p, hsa-miR-203b-3p, hsa-miR-204-3p, hsa-miR-204-5p, hsa-miR-205-3p, hsa-miR-205-5p, hsa-miR-2054, hsa-miR-208a-5p, hsa-miR-208b-5p, hsa-miR-20a-3p, hsa-miR-20a-5p, hsa-miR-20b-3p, hsa-miR-20b-5p,
hsa-miR-21-3p, hsa-miR-21-5p, hsa-miR-210-3p, hsa-miR-2110, hsa-miR-2113, hsa-miR-2114-3p, hsa-miR-2114-5p, hsa-miR-2115-3p, hsa-miR-2117, hsa-miR-212-3p, hsa-miR-214-3p, hsa-miR-215-5p, hsa-miR-216a-5p, hsa-miR-216b-3p, hsa-miR-216b-5p, hsa-miR-217-5p, hsa-miR-218-1-3p, hsa-miR-218-2-3p, hsa-miR-218-5p, hsa-miR-219a-5p, hsa-miR-22-3p, hsa-miR-221-3p, hsa-miR-222-3p, hsa-miR-223-3p, hsa-miR-223-5p,
hsa-miR-224-3p, hsa-miR-224-5p, hsa-miR-2276-5p, hsa-miR-2277-5p, hsa-miR-2392, hsa-miR-23a-3p, hsa-miR-23a-5p, hsa-miR-23b-3p, hsa-miR-23c, hsa-miR-24-1-5p, hsa-miR-24-2-5p, hsa-miR-24-3p, hsa-miR-2467-3p, hsa-miR-2467-5p, hsa-miR-25-3p, hsa-miR-25-5p, hsa-miR-2681-3p, hsa-miR-2681-5p, hsa-miR-2682-5p, hsa-miR-26a-1-3p, hsa-miR-26a-2-3p, hsa-miR-26a-5p, hsa-miR-26b-5p, hsa-miR-27a-3p, hsa-miR-27b-3p,
hsa-miR-28-5p, hsa-miR-2861, hsa-miR-296-3p, hsa-miR-297, hsa-miR-298, hsa-miR-29a-3p, hsa-miR-29a-5p, hsa-miR-29b-1-5p, hsa-miR-29b-2-5p, hsa-miR-29b-3p, hsa-miR-300, hsa-miR-301a-3p, hsa-miR-301b-3p, hsa-miR-302a-5p, hsa-miR-302b-5p, hsa-miR-302c-3p, hsa-miR-302d-5p, hsa-miR-3065-3p, hsa-miR-3074-5p, hsa-miR-30a-3p, hsa-miR-30a-5p, hsa-miR-30b-3p, hsa-miR-30b-5p, hsa-miR-30c-1-3p, hsa-miR-30c-2-3p,
hsa-miR-30c-5p, hsa-miR-30d-5p, hsa-miR-30e-3p, hsa-miR-30e-5p, hsa-miR-31-3p, hsa-miR-31-5p, hsa-miR-3116, hsa-miR-3118, hsa-miR-3119, hsa-miR-3120-3p, hsa-miR-3120-5p, hsa-miR-3121-3p, hsa-miR-3122, hsa-miR-3125, hsa-miR-3126-5p, hsa-miR-3127-3p, hsa-miR-3129-3p, hsa-miR-3129-5p, hsa-miR-3130-3p, hsa-miR-3130-5p, hsa-miR-3132, hsa-miR-3133, hsa-miR-3134, hsa-miR-3135b, hsa-miR-3136-5p,
hsa-miR-3137, hsa-miR-3139, hsa-miR-3140-3p, hsa-miR-3144-5p, hsa-miR-3148, hsa-miR-3149, hsa-miR-3150a-3p, hsa-miR-3150a-5p, hsa-miR-3150b-3p, hsa-miR-3150b-5p, hsa-miR-3152-3p, hsa-miR-3152-5p, hsa-miR-3153, hsa-miR-3154, hsa-miR-3155a, hsa-miR-3155b, hsa-miR-3157-5p, hsa-miR-3158-5p, hsa-miR-3160-3p, hsa-miR-3160-5p, hsa-miR-3161, hsa-miR-3162-3p, hsa-miR-3162-5p, hsa-miR-3163, hsa-miR-3164,
hsa-miR-3165, hsa-miR-3167, hsa-miR-3173-3p, hsa-miR-3173-5p, hsa-miR-3174, hsa-miR-3175, hsa-miR-3176, hsa-miR-3177-5p, hsa-miR-3178, hsa-miR-3179, hsa-miR-3180-5p, hsa-miR-3183, hsa-miR-3184-3p, hsa-miR-3184-5p, hsa-miR-3185, hsa-miR-3187-3p, hsa-miR-3187-5p, hsa-miR-3188, hsa-miR-3189-3p, hsa-miR-3190-5p, hsa-miR-3191-3p, hsa-miR-3191-5p, hsa-miR-3192-3p, hsa-miR-3192-5p, hsa-miR-3194-3p,
hsa-miR-3194-5p, hsa-miR-3199, hsa-miR-32-5p, hsa-miR-3200-3p, hsa-miR-3201, hsa-miR-3202, hsa-miR-320a-3p, hsa-miR-320b, hsa-miR-320c, hsa-miR-320e, hsa-miR-323a-3p, hsa-miR-323a-5p, hsa-miR-324-3p, hsa-miR-324-5p, hsa-miR-326, hsa-miR-328-3p, hsa-miR-328-5p, hsa-miR-329-3p, hsa-miR-330-3p, hsa-miR-330-5p, hsa-miR-331-3p, hsa-miR-335-3p, hsa-miR-335-5p, hsa-miR-337-3p, hsa-miR-338-3p,
hsa-miR-338-5p, hsa-miR-339-5p, hsa-miR-33a-3p, hsa-miR-33a-5p, hsa-miR-33b-3p, hsa-miR-33b-5p, hsa-miR-340-5p, hsa-miR-342-3p, hsa-miR-342-5p, hsa-miR-345-3p, hsa-miR-345-5p, hsa-miR-346, hsa-miR-34a-3p, hsa-miR-34a-5p, hsa-miR-34b-3p, hsa-miR-34b-5p, hsa-miR-34c-5p, hsa-miR-3529-3p, hsa-miR-3529-5p, hsa-miR-3605-5p, hsa-miR-3606-3p, hsa-miR-3606-5p, hsa-miR-3609, hsa-miR-361-3p, hsa-miR-361-5p,
hsa-miR-3611, hsa-miR-3612, hsa-miR-3613-3p, hsa-miR-3614-5p, hsa-miR-3615, hsa-miR-3617-3p, hsa-miR-3619-5p, hsa-miR-362-3p, hsa-miR-362-5p, hsa-miR-3620-3p, hsa-miR-3622a-3p, hsa-miR-3622a-5p, hsa-miR-3622b-3p, hsa-miR-363-3p, hsa-miR-363-5p, hsa-miR-3646, hsa-miR-3650, hsa-miR-3652, hsa-miR-3654, hsa-miR-3658, hsa-miR-3659, hsa-miR-365a-3p, hsa-miR-365a-5p, hsa-miR-365b-5p, hsa-miR-3660,
hsa-miR-3662, hsa-miR-3663-3p, hsa-miR-3663-5p, hsa-miR-3664-3p, hsa-miR-3664-5p, hsa-miR-3665, hsa-miR-3666, hsa-miR-3667-3p, hsa-miR-367-3p, hsa-miR-367-5p, hsa-miR-3671, hsa-miR-3672, hsa-miR-3674, hsa-miR-3675-3p, hsa-miR-3675-5p, hsa-miR-3677-5p, hsa-miR-3678-3p, hsa-miR-3679-5p, hsa-miR-3680-3p, hsa-miR-3681-5p, hsa-miR-3683, hsa-miR-3685, hsa-miR-3686, hsa-miR-3688-3p, hsa-miR-3689a-3p,
hsa-miR-3689a-5p, hsa-miR-3689b-3p, hsa-miR-3689b-5p, hsa-miR-3689c, hsa-miR-3689d, hsa-miR-3689e, hsa-miR-3689f, hsa-miR-369-5p, hsa-miR-3690, hsa-miR-3692-5p, hsa-miR-370-3p, hsa-miR-370-5p, hsa-miR-3714, hsa-miR-371a-5p, hsa-miR-371b-3p, hsa-miR-371b-5p, hsa-miR-372-5p, hsa-miR-373-3p, hsa-miR-373-5p, hsa-miR-374a-3p, hsa-miR-374a-5p, hsa-miR-374b-3p, hsa-miR-374b-5p, hsa-miR-374c-5p, hsa-miR-375-3p,
hsa-miR-376a-3p, hsa-miR-376c-3p, hsa-miR-377-5p, hsa-miR-378a-3p, hsa-miR-378a-5p, hsa-miR-378b, hsa-miR-378c, hsa-miR-378d, hsa-miR-378e, hsa-miR-378f, hsa-miR-378g, hsa-miR-378h, hsa-miR-378i, hsa-miR-378j, hsa-miR-379-5p, hsa-miR-380-3p, hsa-miR-381-3p, hsa-miR-382-3p, hsa-miR-382-5p, hsa-miR-383-3p, hsa-miR-383-5p, hsa-miR-384, hsa-miR-3907, hsa-miR-3908, hsa-miR-3910,
hsa-miR-3911, hsa-miR-3913-3p, hsa-miR-3913-5p, hsa-miR-3914, hsa-miR-3915, hsa-miR-3916, hsa-miR-3918, hsa-miR-3919, hsa-miR-3920, hsa-miR-3922-3p, hsa-miR-3922-5p, hsa-miR-3924, hsa-miR-3925-3p, hsa-miR-3926, hsa-miR-3929, hsa-miR-3934-5p, hsa-miR-3937, hsa-miR-3938, hsa-miR-3940-3p, hsa-miR-3941, hsa-miR-3973, hsa-miR-3974, hsa-miR-3975, hsa-miR-3976, hsa-miR-3978,
hsa-miR-409-3p, hsa-miR-410-3p, hsa-miR-410-5p, hsa-miR-411-5p, hsa-miR-412-3p, hsa-miR-421, hsa-miR-422a, hsa-miR-423-3p, hsa-miR-423-5p, hsa-miR-424-3p, hsa-miR-424-5p, hsa-miR-425-3p, hsa-miR-425-5p, hsa-miR-4252, hsa-miR-4254, hsa-miR-4255, hsa-miR-4257, hsa-miR-4259, hsa-miR-4261, hsa-miR-4262, hsa-miR-4264, hsa-miR-4267, hsa-miR-4268, hsa-miR-4269, hsa-miR-4270,
hsa-miR-4271, hsa-miR-4274, hsa-miR-4276, hsa-miR-4277, hsa-miR-4278, hsa-miR-4279, hsa-miR-4282, hsa-miR-4283, hsa-miR-4284, hsa-miR-4286, hsa-miR-429, hsa-miR-4291, hsa-miR-4292, hsa-miR-4295, hsa-miR-4297, hsa-miR-4299, hsa-miR-4300, hsa-miR-4302, hsa-miR-4303, hsa-miR-4306, hsa-miR-4307, hsa-miR-4308, hsa-miR-431-5p, hsa-miR-4310, hsa-miR-4311,
hsa-miR-4314, hsa-miR-4315, hsa-miR-4319, hsa-miR-432-5p, hsa-miR-4320, hsa-miR-4323, hsa-miR-4324, hsa-miR-4325, hsa-miR-4326, hsa-miR-4328, hsa-miR-4329, hsa-miR-4330, hsa-miR-4418, hsa-miR-4420, hsa-miR-4423-3p, hsa-miR-4423-5p, hsa-miR-4424, hsa-miR-4425, hsa-miR-4427, hsa-miR-4428, hsa-miR-4430, hsa-miR-4432, hsa-miR-4433a-3p, hsa-miR-4433a-5p, hsa-miR-4433b-3p,
hsa-miR-4434, hsa-miR-4435, hsa-miR-4436a, hsa-miR-4437, hsa-miR-4438, hsa-miR-4439, hsa-miR-4441, hsa-miR-4443, hsa-miR-4445-5p, hsa-miR-4446-5p, hsa-miR-4447, hsa-miR-4450, hsa-miR-4451, hsa-miR-4452, hsa-miR-4455, hsa-miR-4456, hsa-miR-4458, hsa-miR-4462, hsa-miR-4463, hsa-miR-4465, hsa-miR-4468, hsa-miR-4469, hsa-miR-4470, hsa-miR-4471, hsa-miR-4472,
hsa-miR-4473, hsa-miR-4475, hsa-miR-4476, hsa-miR-4477a, hsa-miR-4477b, hsa-miR-4478, hsa-miR-4479, hsa-miR-448, hsa-miR-4480, hsa-miR-4481, hsa-miR-4482-5p, hsa-miR-4483, hsa-miR-4484, hsa-miR-4486, hsa-miR-4487, hsa-miR-4488, hsa-miR-4493, hsa-miR-4495, hsa-miR-4496, hsa-miR-4499, hsa-miR-449a, hsa-miR-449b-5p, hsa-miR-449c-5p, hsa-miR-4500, hsa-miR-4501,
hsa-miR-4504, hsa-miR-4505, hsa-miR-4508, hsa-miR-450a-1-3p, hsa-miR-450a-2-3p, hsa-miR-450b-3p, hsa-miR-450b-5p, hsa-miR-4510, hsa-miR-4513, hsa-miR-4514, hsa-miR-4516, hsa-miR-4517, hsa-miR-4519, hsa-miR-451a, hsa-miR-451b, hsa-miR-452-5p, hsa-miR-4521, hsa-miR-4522, hsa-miR-4524a-3p, hsa-miR-4524a-5p, hsa-miR-4524b-3p, hsa-miR-4524b-5p, hsa-miR-4525, hsa-miR-4526, hsa-miR-4529-5p,
hsa-miR-4530, hsa-miR-4531, hsa-miR-4533, hsa-miR-4534, hsa-miR-4537, hsa-miR-454-3p, hsa-miR-455-3p, hsa-miR-455-5p, hsa-miR-4633-3p, hsa-miR-4635, hsa-miR-4638-5p, hsa-miR-4639-3p, hsa-miR-4640-3p, hsa-miR-4644, hsa-miR-4645-5p, hsa-miR-4646-5p, hsa-miR-4649-3p, hsa-miR-4649-5p, hsa-miR-4650-3p, hsa-miR-4650-5p, hsa-miR-4651, hsa-miR-4652-3p, hsa-miR-4652-5p, hsa-miR-4656, hsa-miR-4658,
hsa-miR-4659a-3p, hsa-miR-4659b-3p, hsa-miR-466, hsa-miR-4661-3p, hsa-miR-4662a-3p, hsa-miR-4662a-5p, hsa-miR-4663, hsa-miR-4664-5p, hsa-miR-4665-5p, hsa-miR-4667-3p, hsa-miR-4667-5p, hsa-miR-4668-3p, hsa-miR-4668-5p, hsa-miR-4670-3p, hsa-miR-4670-5p, hsa-miR-4671-3p, hsa-miR-4672, hsa-miR-4673, hsa-miR-4676-3p, hsa-miR-4676-5p, hsa-miR-4677-3p, hsa-miR-4679, hsa-miR-4680-3p, hsa-miR-4680-5p, hsa-miR-4682,
hsa-miR-4684-5p, hsa-miR-4685-5p, hsa-miR-4686, hsa-miR-4688, hsa-miR-4689, hsa-miR-4691-5p, hsa-miR-4692, hsa-miR-4693-3p, hsa-miR-4694-3p, hsa-miR-4695-3p, hsa-miR-4695-5p, hsa-miR-4696, hsa-miR-4697-5p, hsa-miR-4698, hsa-miR-4700-5p, hsa-miR-4701-3p, hsa-miR-4701-5p, hsa-miR-4703-3p, hsa-miR-4704-3p, hsa-miR-4705, hsa-miR-4706, hsa-miR-4709-3p, hsa-miR-4709-5p, hsa-miR-4710, hsa-miR-4711-3p,
hsa-miR-4712-3p, hsa-miR-4713-3p, hsa-miR-4715-3p, hsa-miR-4716-3p, hsa-miR-4717-3p, hsa-miR-4717-5p, hsa-miR-4718, hsa-miR-4720-3p, hsa-miR-4722-3p, hsa-miR-4722-5p, hsa-miR-4723-3p, hsa-miR-4723-5p, hsa-miR-4725-3p, hsa-miR-4726-3p, hsa-miR-4727-3p, hsa-miR-4727-5p, hsa-miR-4728-3p, hsa-miR-4728-5p, hsa-miR-4729, hsa-miR-4731-3p, hsa-miR-4731-5p, hsa-miR-4732-3p, hsa-miR-4733-5p, hsa-miR-4735-3p, hsa-miR-4735-5p,
hsa-miR-4736, hsa-miR-4738-3p, hsa-miR-4739, hsa-miR-4742-3p, hsa-miR-4743-3p, hsa-miR-4743-5p, hsa-miR-4745-5p, hsa-miR-4746-3p, hsa-miR-4749-5p, hsa-miR-4753-3p, hsa-miR-4753-5p, hsa-miR-4755-3p, hsa-miR-4756-3p, hsa-miR-4756-5p, hsa-miR-4758-5p, hsa-miR-4761-5p, hsa-miR-4762-3p, hsa-miR-4762-5p, hsa-miR-4763-3p, hsa-miR-4763-5p, hsa-miR-4765, hsa-miR-4768-3p, hsa-miR-4768-5p, hsa-miR-4769-3p, hsa-miR-4772-3p,
hsa-miR-4772-5p, hsa-miR-4774-3p, hsa-miR-4775, hsa-miR-4776-3p, hsa-miR-4777-3p, hsa-miR-4778-3p, hsa-miR-4778-5p, hsa-miR-4779, hsa-miR-4780, hsa-miR-4781-3p, hsa-miR-4781-5p, hsa-miR-4782-3p, hsa-miR-4784, hsa-miR-4786-5p, hsa-miR-4789-3p, hsa-miR-4789-5p, hsa-miR-4790-3p, hsa-miR-4790-5p, hsa-miR-4791, hsa-miR-4793-3p, hsa-miR-4793-5p, hsa-miR-4794, hsa-miR-4795-3p, hsa-miR-4795-5p, hsa-miR-4796-3p,
hsa-miR-4796-5p, hsa-miR-4797-3p, hsa-miR-4797-5p, hsa-miR-4801, hsa-miR-4802-3p, hsa-miR-4804-3p, hsa-miR-483-3p, hsa-miR-483-5p, hsa-miR-484, hsa-miR-485-3p, hsa-miR-485-5p, hsa-miR-486-3p, hsa-miR-486-5p, hsa-miR-487b-3p, hsa-miR-488-5p, hsa-miR-489-3p, hsa-miR-490-5p, hsa-miR-491-5p, hsa-miR-492, hsa-miR-493-3p, hsa-miR-493-5p, hsa-miR-494-3p, hsa-miR-495-3p, hsa-miR-495-5p, hsa-miR-496,
hsa-miR-497-3p, hsa-miR-497-5p, hsa-miR-498-5p, hsa-miR-4999-5p, hsa-miR-499a-5p, hsa-miR-5000-3p, hsa-miR-5001-3p, hsa-miR-5003-3p, hsa-miR-5003-5p, hsa-miR-5004-3p, hsa-miR-5008-5p, hsa-miR-500a-3p, hsa-miR-500a-5p, hsa-miR-500b-3p, hsa-miR-500b-5p, hsa-miR-501-5p, hsa-miR-5010-3p, hsa-miR-5010-5p, hsa-miR-5011-3p, hsa-miR-5011-5p, hsa-miR-502-5p, hsa-miR-503-5p, hsa-miR-504-3p, hsa-miR-504-5p, hsa-miR-5047,
hsa-miR-505-3p, hsa-miR-505-5p, hsa-miR-506-3p, hsa-miR-506-5p, hsa-miR-507, hsa-miR-508-3p, hsa-miR-508-5p, hsa-miR-5087, hsa-miR-5088-3p, hsa-miR-5088-5p, hsa-miR-5089-5p, hsa-miR-509-3-5p, hsa-miR-509-5p, hsa-miR-5093, hsa-miR-5094, hsa-miR-510-3p, hsa-miR-510-5p, hsa-miR-511-3p, hsa-miR-511-5p, hsa-miR-512-3p, hsa-miR-512-5p, hsa-miR-513a-3p, hsa-miR-513a-5p, hsa-miR-513b-5p, hsa-miR-513c-3p,
hsa-miR-514a-3p, hsa-miR-514b-3p, hsa-miR-515-3p, hsa-miR-515-5p, hsa-miR-516a-3p, hsa-miR-517-5p, hsa-miR-5186, hsa-miR-5187-3p, hsa-miR-5189-3p, hsa-miR-5189-5p, hsa-miR-518a-5p, hsa-miR-518c-5p, hsa-miR-518d-5p, hsa-miR-518e-5p, hsa-miR-518f-5p, hsa-miR-5190, hsa-miR-5192, hsa-miR-5193, hsa-miR-5194, hsa-miR-5196-3p, hsa-miR-5197-3p, hsa-miR-5197-5p, hsa-miR-519a-3p, hsa-miR-519a-5p, hsa-miR-519b-3p,
hsa-miR-519b-5p, hsa-miR-519c-3p, hsa-miR-519c-5p, hsa-miR-519d-3p, hsa-miR-519d-5p, hsa-miR-519e-3p, hsa-miR-519e-5p, hsa-miR-520a-5p, hsa-miR-520b-3p, hsa-miR-520c-3p, hsa-miR-520c-5p, hsa-miR-520d-5p, hsa-miR-520e-3p, hsa-miR-520f-3p, hsa-miR-520f-5p, hsa-miR-520g-3p, hsa-miR-520g-5p, hsa-miR-520h, hsa-miR-521, hsa-miR-522-3p, hsa-miR-522-5p, hsa-miR-523-5p, hsa-miR-524-5p, hsa-miR-525-5p, hsa-miR-526a-5p,
hsa-miR-526b-3p, hsa-miR-526b-5p, hsa-miR-527, hsa-miR-532-3p, hsa-miR-539-3p, hsa-miR-539-5p, hsa-miR-541-3p, hsa-miR-542-3p, hsa-miR-544a, hsa-miR-544b, hsa-miR-545-3p, hsa-miR-545-5p, hsa-miR-548a-3p, hsa-miR-548a-5p, hsa-miR-548ab, hsa-miR-548ac, hsa-miR-548ad-3p, hsa-miR-548ad-5p, hsa-miR-548ae-3p, hsa-miR-548ae-5p, hsa-miR-548ah-3p, hsa-miR-548ah-5p, hsa-miR-548aj-3p, hsa-miR-548aj-5p, hsa-miR-548ak,
hsa-miR-548am-3p, hsa-miR-548am-5p, hsa-miR-548an, hsa-miR-548ap-5p, hsa-miR-548aq-3p, hsa-miR-548aq-5p, hsa-miR-548ar-3p, hsa-miR-548ar-5p, hsa-miR-548as-5p, hsa-miR-548at-3p, hsa-miR-548at-5p, hsa-miR-548au-3p, hsa-miR-548au-5p, hsa-miR-548aw, hsa-miR-548ay-3p, hsa-miR-548ay-5p, hsa-miR-548az-3p, hsa-miR-548az-5p, hsa-miR-548b-5p, hsa-miR-548bb-3p, hsa-miR-548bb-5p, hsa-miR-548c-3p, hsa-miR-548c-5p, hsa-miR-548d-3p, hsa-miR-548d-5p,
hsa-miR-548e-3p, hsa-miR-548e-5p, hsa-miR-548f-3p, hsa-miR-548f-5p, hsa-miR-548g-3p, hsa-miR-548g-5p, hsa-miR-548h-3p, hsa-miR-548h-5p, hsa-miR-548i, hsa-miR-548j-3p, hsa-miR-548j-5p, hsa-miR-548m, hsa-miR-548n, hsa-miR-548o-3p, hsa-miR-548o-5p, hsa-miR-548p, hsa-miR-548q, hsa-miR-548s, hsa-miR-548t-5p, hsa-miR-548u, hsa-miR-548v, hsa-miR-548w, hsa-miR-548x-3p, hsa-miR-548x-5p, hsa-miR-548y,
hsa-miR-548z, hsa-miR-549a-3p, hsa-miR-550a-3p, hsa-miR-551b-5p, hsa-miR-552-3p, hsa-miR-552-5p, hsa-miR-555, hsa-miR-556-3p, hsa-miR-556-5p, hsa-miR-557, hsa-miR-5571-5p, hsa-miR-5579-5p, hsa-miR-558, hsa-miR-5580-3p, hsa-miR-5581-3p, hsa-miR-5581-5p, hsa-miR-5582-3p, hsa-miR-5582-5p, hsa-miR-5583-5p, hsa-miR-5584-5p, hsa-miR-5585-3p, hsa-miR-5586-3p, hsa-miR-5586-5p, hsa-miR-5588-3p, hsa-miR-5589-3p,
hsa-miR-5589-5p, hsa-miR-559, hsa-miR-5590-3p, hsa-miR-5591-3p, hsa-miR-5591-5p, hsa-miR-561-5p, hsa-miR-567, hsa-miR-5680, hsa-miR-5681a, hsa-miR-5683, hsa-miR-5688, hsa-miR-5690, hsa-miR-5691, hsa-miR-5692a, hsa-miR-5693, hsa-miR-5696, hsa-miR-5697, hsa-miR-5698, hsa-miR-570-3p, hsa-miR-5702, hsa-miR-5703, hsa-miR-5704, hsa-miR-571, hsa-miR-574-3p, hsa-miR-574-5p,
hsa-miR-575, hsa-miR-576-3p, hsa-miR-578, hsa-miR-5787, hsa-miR-579-3p, hsa-miR-580-3p, hsa-miR-580-5p, hsa-miR-582-3p, hsa-miR-583, hsa-miR-584-3p, hsa-miR-584-5p, hsa-miR-586, hsa-miR-587, hsa-miR-588, hsa-miR-589-3p, hsa-miR-590-3p, hsa-miR-591, hsa-miR-592, hsa-miR-595, hsa-miR-596, hsa-miR-597-3p, hsa-miR-598-3p, hsa-miR-599, hsa-miR-600, hsa-miR-603,
hsa-miR-604, hsa-miR-605-3p, hsa-miR-605-5p, hsa-miR-6068, hsa-miR-607, hsa-miR-6070, hsa-miR-6071, hsa-miR-6072, hsa-miR-6073, hsa-miR-6074, hsa-miR-6077, hsa-miR-6079, hsa-miR-608, hsa-miR-6080, hsa-miR-6081, hsa-miR-6083, hsa-miR-6085, hsa-miR-6086, hsa-miR-6089, hsa-miR-610, hsa-miR-612, hsa-miR-6124, hsa-miR-6126, hsa-miR-6127, hsa-miR-6128,
hsa-miR-6129, hsa-miR-6130, hsa-miR-6131, hsa-miR-6132, hsa-miR-6133, hsa-miR-6134, hsa-miR-615-3p, hsa-miR-615-5p, hsa-miR-616-5p, hsa-miR-6165, hsa-miR-618, hsa-miR-619-5p, hsa-miR-620, hsa-miR-622, hsa-miR-623, hsa-miR-624-3p, hsa-miR-625-5p, hsa-miR-627-3p, hsa-miR-627-5p, hsa-miR-628-3p, hsa-miR-629-5p, hsa-miR-630, hsa-miR-633, hsa-miR-634, hsa-miR-635,
hsa-miR-636, hsa-miR-637, hsa-miR-640, hsa-miR-642a-5p, hsa-miR-642b-5p, hsa-miR-646, hsa-miR-648, hsa-miR-6499-3p, hsa-miR-650, hsa-miR-6500-3p, hsa-miR-6500-5p, hsa-miR-6501-3p, hsa-miR-6501-5p, hsa-miR-6502-3p, hsa-miR-6504-3p, hsa-miR-6506-5p, hsa-miR-6507-3p, hsa-miR-6507-5p, hsa-miR-651-3p, hsa-miR-6510-3p, hsa-miR-6510-5p, hsa-miR-6511a-5p, hsa-miR-6512-3p, hsa-miR-6513-3p, hsa-miR-6513-5p,
hsa-miR-6514-3p, hsa-miR-6515-3p, hsa-miR-6515-5p, hsa-miR-6516-3p, hsa-miR-6516-5p, hsa-miR-652-3p, hsa-miR-653-5p, hsa-miR-654-5p, hsa-miR-655-3p, hsa-miR-656-3p, hsa-miR-656-5p, hsa-miR-659-3p, hsa-miR-660-3p, hsa-miR-661, hsa-miR-664a-3p, hsa-miR-664a-5p, hsa-miR-664b-3p, hsa-miR-665, hsa-miR-668-3p, hsa-miR-670-3p, hsa-miR-670-5p, hsa-miR-6715b-3p, hsa-miR-6716-5p, hsa-miR-6717-5p, hsa-miR-6719-3p,
hsa-miR-6720-5p, hsa-miR-6721-5p, hsa-miR-6726-3p, hsa-miR-6726-5p, hsa-miR-6727-3p, hsa-miR-6728-3p, hsa-miR-6728-5p, hsa-miR-6729-3p, hsa-miR-6729-5p, hsa-miR-6730-5p, hsa-miR-6731-3p, hsa-miR-6731-5p, hsa-miR-6732-3p, hsa-miR-6732-5p, hsa-miR-6733-3p, hsa-miR-6733-5p, hsa-miR-6734-3p, hsa-miR-6734-5p, hsa-miR-6735-3p, hsa-miR-6736-3p, hsa-miR-6736-5p, hsa-miR-6737-5p, hsa-miR-6738-3p, hsa-miR-6738-5p, hsa-miR-6739-5p,
hsa-miR-6740-3p, hsa-miR-6740-5p, hsa-miR-6741-5p, hsa-miR-6742-3p, hsa-miR-6742-5p, hsa-miR-6743-5p, hsa-miR-6745, hsa-miR-6746-5p, hsa-miR-6747-3p, hsa-miR-6747-5p, hsa-miR-6748-5p, hsa-miR-6749-3p, hsa-miR-675-3p, hsa-miR-6750-3p, hsa-miR-6750-5p, hsa-miR-6751-5p, hsa-miR-6753-5p, hsa-miR-6754-3p, hsa-miR-6754-5p, hsa-miR-6755-5p, hsa-miR-6756-3p, hsa-miR-6756-5p, hsa-miR-6757-3p, hsa-miR-6758-5p, hsa-miR-676-5p,
hsa-miR-6760-3p, hsa-miR-6760-5p, hsa-miR-6761-5p, hsa-miR-6762-3p, hsa-miR-6763-5p, hsa-miR-6764-3p, hsa-miR-6764-5p, hsa-miR-6765-3p, hsa-miR-6765-5p, hsa-miR-6766-3p, hsa-miR-6766-5p, hsa-miR-6768-3p, hsa-miR-6768-5p, hsa-miR-6769a-5p, hsa-miR-6769b-3p, hsa-miR-6769b-5p, hsa-miR-6770-5p, hsa-miR-6771-5p, hsa-miR-6773-3p, hsa-miR-6774-5p, hsa-miR-6775-3p, hsa-miR-6776-5p, hsa-miR-6777-5p, hsa-miR-6778-3p, hsa-miR-6779-5p,
hsa-miR-6780a-3p, hsa-miR-6780a-5p, hsa-miR-6780b-3p, hsa-miR-6780b-5p, hsa-miR-6782-5p, hsa-miR-6783-3p, hsa-miR-6783-5p, hsa-miR-6785-5p, hsa-miR-6786-3p, hsa-miR-6787-3p, hsa-miR-6788-3p, hsa-miR-6788-5p, hsa-miR-6789-3p, hsa-miR-6790-3p, hsa-miR-6790-5p, hsa-miR-6791-3p, hsa-miR-6791-5p, hsa-miR-6792-3p, hsa-miR-6793-3p, hsa-miR-6794-5p, hsa-miR-6795-3p, hsa-miR-6795-5p, hsa-miR-6797-5p, hsa-miR-6799-3p, hsa-miR-6799-5p,
hsa-miR-6800-3p, hsa-miR-6803-5p, hsa-miR-6804-3p, hsa-miR-6805-3p, hsa-miR-6805-5p, hsa-miR-6806-5p, hsa-miR-6807-5p, hsa-miR-6808-5p, hsa-miR-6809-3p, hsa-miR-6809-5p, hsa-miR-6810-5p, hsa-miR-6811-3p, hsa-miR-6812-3p, hsa-miR-6812-5p, hsa-miR-6813-5p, hsa-miR-6815-5p, hsa-miR-6817-3p, hsa-miR-6818-5p, hsa-miR-6819-5p, hsa-miR-6820-3p, hsa-miR-6821-3p, hsa-miR-6822-5p, hsa-miR-6823-3p, hsa-miR-6823-5p, hsa-miR-6824-3p,
hsa-miR-6825-5p, hsa-miR-6826-5p, hsa-miR-6829-3p, hsa-miR-6830-3p, hsa-miR-6830-5p, hsa-miR-6832-3p, hsa-miR-6832-5p, hsa-miR-6833-3p, hsa-miR-6834-5p, hsa-miR-6835-3p, hsa-miR-6835-5p, hsa-miR-6836-3p, hsa-miR-6836-5p, hsa-miR-6837-3p, hsa-miR-6837-5p, hsa-miR-6838-5p, hsa-miR-6839-5p, hsa-miR-6840-3p, hsa-miR-6841-5p, hsa-miR-6843-3p, hsa-miR-6844, hsa-miR-6845-3p, hsa-miR-6846-5p, hsa-miR-6847-5p, hsa-miR-6848-3p,
hsa-miR-6848-5p, hsa-miR-6849-3p, hsa-miR-6849-5p, hsa-miR-6851-3p, hsa-miR-6851-5p, hsa-miR-6855-3p, hsa-miR-6856-3p, hsa-miR-6856-5p, hsa-miR-6857-3p, hsa-miR-6857-5p, hsa-miR-6858-3p, hsa-miR-6858-5p, hsa-miR-6859-5p, hsa-miR-6860, hsa-miR-6861-5p, hsa-miR-6863, hsa-miR-6864-3p, hsa-miR-6865-5p, hsa-miR-6866-5p, hsa-miR-6867-5p, hsa-miR-6868-3p, hsa-miR-6869-5p, hsa-miR-6870-3p, hsa-miR-6870-5p, hsa-miR-6871-3p,
hsa-miR-6871-5p, hsa-miR-6872-3p, hsa-miR-6873-3p, hsa-miR-6873-5p, hsa-miR-6874-5p, hsa-miR-6875-3p, hsa-miR-6875-5p, hsa-miR-6876-5p, hsa-miR-6878-3p, hsa-miR-6878-5p, hsa-miR-6879-3p, hsa-miR-6880-5p, hsa-miR-6881-3p, hsa-miR-6881-5p, hsa-miR-6882-3p, hsa-miR-6883-3p, hsa-miR-6883-5p, hsa-miR-6884-5p, hsa-miR-6885-3p, hsa-miR-6885-5p, hsa-miR-6886-3p, hsa-miR-6886-5p, hsa-miR-6887-3p, hsa-miR-6887-5p, hsa-miR-6888-3p,
hsa-miR-6888-5p, hsa-miR-6889-5p, hsa-miR-6890-3p, hsa-miR-6890-5p, hsa-miR-6891-3p, hsa-miR-6891-5p, hsa-miR-6892-3p, hsa-miR-6892-5p, hsa-miR-6893-3p, hsa-miR-6893-5p, hsa-miR-6894-3p, hsa-miR-6894-5p, hsa-miR-6895-3p, hsa-miR-6895-5p, hsa-miR-7-1-3p, hsa-miR-7-2-3p, hsa-miR-7-5p, hsa-miR-708-5p, hsa-miR-7106-5p, hsa-miR-7109-5p, hsa-miR-7110-3p, hsa-miR-7111-3p, hsa-miR-7111-5p, hsa-miR-7112-3p, hsa-miR-7113-5p,
hsa-miR-7150, hsa-miR-7151-3p, hsa-miR-7152-3p, hsa-miR-7153-3p, hsa-miR-7154-3p, hsa-miR-7155-5p, hsa-miR-7157-5p, hsa-miR-7158-3p, hsa-miR-7158-5p, hsa-miR-7160-5p, hsa-miR-7161-5p, hsa-miR-7162-3p, hsa-miR-744-3p, hsa-miR-744-5p, hsa-miR-7515, hsa-miR-758-5p, hsa-miR-759, hsa-miR-760, hsa-miR-761, hsa-miR-764, hsa-miR-765, hsa-miR-766-3p, hsa-miR-766-5p, hsa-miR-767-5p, hsa-miR-769-3p,
hsa-miR-769-5p, hsa-miR-7703, hsa-miR-7704, hsa-miR-7844-5p, hsa-miR-7845-5p, hsa-miR-7847-3p, hsa-miR-7850-5p, hsa-miR-7855-5p, hsa-miR-7856-5p, hsa-miR-7976, hsa-miR-7977, hsa-miR-7978, hsa-miR-8052, hsa-miR-8053, hsa-miR-8055, hsa-miR-8056, hsa-miR-8059, hsa-miR-8062, hsa-miR-8063, hsa-miR-8064, hsa-miR-8065, hsa-miR-8068, hsa-miR-8069, hsa-miR-8070, hsa-miR-8071,
hsa-miR-8077, hsa-miR-8079, hsa-miR-8080, hsa-miR-8081, hsa-miR-8082, hsa-miR-8085, hsa-miR-8086, hsa-miR-8087, hsa-miR-8089, hsa-miR-8485, hsa-miR-873-3p, hsa-miR-873-5p, hsa-miR-874-3p, hsa-miR-874-5p, hsa-miR-875-3p, hsa-miR-875-5p, hsa-miR-876-3p, hsa-miR-876-5p, hsa-miR-877-3p, hsa-miR-877-5p, hsa-miR-885-3p, hsa-miR-887-3p, hsa-miR-887-5p, hsa-miR-888-3p, hsa-miR-889-3p,
hsa-miR-890, hsa-miR-891b, hsa-miR-892b, hsa-miR-892c-3p, hsa-miR-892c-5p, hsa-miR-9-5p, hsa-miR-920, hsa-miR-922, hsa-miR-924, hsa-miR-92a-2-5p, hsa-miR-92a-3p, hsa-miR-92b-3p, hsa-miR-93-3p, hsa-miR-93-5p, hsa-miR-933, hsa-miR-937-5p, hsa-miR-939-3p, hsa-miR-939-5p, hsa-miR-940, hsa-miR-942-3p, hsa-miR-942-5p, hsa-miR-944, hsa-miR-95-5p, hsa-miR-9500, hsa-miR-96-3p,
hsa-miR-96-5p, hsa-miR-98-5p
